Organism: Mus musculus
Source: DIANA-TarBase v9

Targets supported by HITS-CLIP (1222):
0610030E20Rik, 1110002E22Rik, 1600012H06Rik, 1810030O07Rik, 2310022B05Rik, Aacs, Abcf1, Abcf2, Abhd12, Abi1, Abraxas2, Acbd3, Acp1, Acsl1, Acsl6, Actn1, Actr2, Actr3, Adam9, Adat1, Adcy7, Adipor1, Adnp, Adpgk, Aebp1,
Afdn, Aff1, Aff4, Agap1, Agfg1, Aggf1, Ago2, Ago3, Agps, Ahi1, Ahr, AI467606, Aif1l, Akap13, Akap6, Akap9, Akirin1, Akt3, Aldoa, Alox5, Alpk3, Ammecr1, Amot, Amotl1, Angel2,
Ankhd1, Ankib1, Ankrd11, Ankrd23, Ankrd40, Ankrd50, Anp32a, Antxr2, Anxa5, Anxa7, Aopep, Ap1b1, Ap1g1, Ap1m1, Ap2a2, Ap3d1, Ap3m1, Apaf1, Apc, Api5, Arel1, Arfgef1, Arfgef2, Arhgap1, Arhgap11a,
Arhgap21, Arhgap32, Arhgap42, Arhgap5, Arhgdia, Arhgef12, Arid1b, Arid2, Arid4a, Arid4b, Arid5b, Ark2n, Arl15, Arl2bp, Arl5b, Arnt, Arpc1a, Arpp19, Arpp21, Arrdc3, Asap1, Asb3, Asf1a, Ash1l, Asph,
Atad2b, Atf2, Atg5, Atl3, Atosb, Atp10a, Atp11b, Atp11c, Atp2a1, Atp2b1, Atp5pb, Atp6ap1, Atp6v1c1, Atrx, Atxn1, Atxn10, Atxn2, Azi2, Azin1, B230219D22Rik, B3galnt2, B4galt5, Bag6, Baz1b, Baz2a,
Baz2b, Bbx, BC005537, BC048507, Bcar3, Bcl7b, Bclaf1, Bet1l, Bicd2, Birc6, Blmh, Bltp3b, Bmpr2, Bms1, Bnip3l, Bod1l, Bop1, Bora, Bpnt2, Brd10, Brd3, Brd4, Brd7, Brinp3, Brms1l,
Brpf3, Brwd1, Brwd3, Btaf1, Btbd10, Btbd7, Bub1, C1d, C1galt1, Cacna2d1, Cacul1, Cad, Calm1, Calu, Camkk2, Camsap2, Capzb, Carm1, Cavin4, Cbfa2t3, Cbfb, Cblb, Cbx5, Cbx7, Ccdc50,
Ccdc6, Ccdc9b, Ccnf, Ccnt1, Ccnt2, Ccny, Ccp110, Cct5, Cd274, Cdc40, Cdc42se1, Cdh2, Cdk14, Cdk17, Cdk6, Cdon, Celsr2, Cemip2, Cenpe, Cenpf, Cep170, Cep192, Cep350, Cfap36, Cggbp1,
Cgrrf1, Chac1, Chd1, Chd2, Chd4, Chd7, Chm, Chmp4b, Chordc1, Chst14, Chst3, Chsy1, Cinp, Cisd2, Ckap2l, Ckm, Clip1, Clk3, Cln5, Clptm1, Cmpk1, Cmtm4, Cnot1, Cnot12, Cnot6l,
Cnst, Cog3, Col4a2, Col5a2, Col6a3, Colec12, Copg2, Cops2, Cops3, Cops6, Cops7a, Cox15, Cox4i1, Cpd, Cplx2, Cpsf2, Cpsf3, Creb1, Crebrf, Crlf1, Crot, Csk, Csnk1a1, Csnk2a2, Cspp1,
Csrp2, Ctbp1, Ctbp2, Ctbs, Ctdspl2, Ctnnb1, Ctps1, Ctr9, Cttnbp2nl, Cul1, Cul3, Cul4a, Cul4b, Cux1, Cxcl12, Cxxc5, Cyb5b, Cyld, D5Ertd579e, Daam1, Dab2ip, Dagla, Dapk3, Dcaf10, Dcaf12,
Dcaf8, Dcakd, Dclk1, Dcph1, Dctn2, Dcun1d1, Dcun1d4, Dda1, Ddx19a, Ddx3x, Dennd10, Dennd5b, Dennd6a, Des, Desi2, Dhcr24, Diaph2, Dicer1, Dio2, Dip2b, Dkc1, Dlgap4, Dlst, Dmxl1, Dnaaf9,
Dnajb14, Dnajc10, Dnajc21, Dnajc3, Dnajc7, Dock5, Dock7, Dock9, Dolpp1, Dot1l, Dpp7, Dpysl3, Dse, Dst, Dtx4, Dusp10, Dusp5, Dync1h1, Dync1i2, Dynll1, Dynlrb1, Dynlt3, Dyrk1a, Dyrk2, E130308A19Rik,
E2f8, Ecpas, Edem1, Edem3, Eef2, Eeig1, Efr3a, Ehbp1l1, Ehmt2, Eif1a, Eif2ak1, Eif3c, Eif3d, Eif4b, Eif4ebp1, Eif4g1, Elavl1, Elk4, Ell2, Emsy, Enah, Enc1, Ep300, Epb41l2, Epc1,
Eprs1, Eps15, Eps15l1, Erfe, Ergic1, Erlin2, Ermp1, Ern1, Ero1a, Erp29, Esyt2, Exoc5, Extl3, Eya3, Ezh1, Ezh2, Fads3, Faf1, Fam120a, Fam168b, Fam222b, Fam8a1, Fam91a1, Fbn1, Fbxo31,
Fhip2a, Fhod3, Filip1, Fkbp14, Fktn, Flnc, Fnbp1l, Fndc1, Fndc3a, Fnip1, Fosl2, Foxk1, Foxk2, Foxn3, Foxp1, Frmd4a, Frmpd1, Fstl1, Fth1, Fubp1, Fut4, Fyco1, Fzd6, G3bp1, Gabpb2,
Galc, Gan, Gata3, Gbf1, Gcc2, Gcnt4, Gdf11, Gdi2, Gdnf, Gfpt1, Ghr, Glcci1, Glipr2, Gm49394, Gm527, Gnas, Gnb1, Gng5, Gnpda1, Gns, Golga4, Golgb1, Golim4, Gpam, Gpatch8,
Gpc1, Gpr137, Gramd1b, Grk2, Grk6, Gskip, Gspt1, Gtf2ird1, Gypc, H1f3, H6pd, Hacd1, Hars1, Has2, Hbp1, Hdac7, Heatr5b, Hectd1, Herc1, Herc2, Herpud1, Hexa, Hid1, Hif1a, Hipk2,
Hivep1, Hivep2, Hmg20a, Hmgcr, Hnrnpc, Hnrnph1, Hnrnpm, Hnrnpu, Hnrnpul1, Hnrnpul2, Hoxc10, Hsf1, Hspa4l, Hspa8, Hspg2, Hsph1, Huwe1, Ibtk, Icmt, Igf1, Igfbp6, Igfbp7, Ikzf2, Il4ra, Ilf3,
Ino80d, Ints8, Ipo8, Irf1, Irgq, Irs1, Itch, Itga7, Itgb1bp2, Itgb6, Ivns1abp, Jade3, Jak1, Jarid2, Jcad, Jdp2, Jmjd1c, Jmy, Kansl1, Kat2b, Kat6a, Kbtbd2, Kcnj2, Kcnn4, Kcnq4,
Kctd10, Kctd9, Kdelr2, Kdm1a, Kdm5a, Kdm5c, Kif13a, Kif16b, Kif1b, Kif21b, Kif3a, Kif5b, Kirrel1, Klf2, Klf3, Klf5, Klf6, Klhdc10, Klhl15, Klhl5, Kmt2a, Kmt2b, Kmt2c, Kmt2d, Kmt2e,
Kpna3, Kpna4, Kpnb1, Krt6a, Ksr1, Ktn1, Large1, Larp1, Larp4b, Lcor, Ldha, Lgr4, Lif, Lifr, Lmbrd2, Lmnb1, Lmo7, Lmod2, Lnpep, Lnpk, Lpar4, Lpcat1, Lpgat1, Lpp, Lrpap1,
Lrrc8a, Lrrc8c, Lrrk1, Luc7l3, Luzp1, Lyplal1, Lzts2, Macf1, Mafg, Maml2, Man2a1, Man2a2, Map1a, Map2k1, Map3k1, Map3k2, Map3k20, Map3k7, Map4, Map4k4, Mapk8ip3, Marchf5, Marchf6, Mark2, Mark3,
Marveld1, Mast4, Mau2, Mbd1, Mbd2, Mbnl2, Mbtps2, Mcc, Mcm3ap, Mdn1, Med1, Med13, Med14, Med25, Medag, Mef2c, Mepce, Mfn1, Mga, Micall1, Micu3, Mid1ip1, Mideas, Mindy2, Mitf,
Mmp14, Mmp15, Mmut, Mob1a, Mob1b, Morc3, Mprip, Mrpl52, Mrps17, Msl1, Msn, mt-Nd5, Mterf3, Mtf2, Mthfd2, Mtif2, Mtmr12, Mtmr6, Mttp, Mxd4, Myc, Mycbp2, Myh1, Myh3, Myo5a,
Myo9b, Myom1, Myom2, Mzt1, N4bp2, Naa25, Nacc1, Narf, Nav1, Ncam1, Ncbp1, Nckap1, Ncoa2, Ndfip2, Ndst1, Ndufs4, Neb, Nedd4, Nek7, Neurl4, Nf1, Nfat5, Nfatc3, Nfib, Niban2,
Nid1, Nisch, Nktr, Nopchap1, Notch1, Notch2, Nploc4, Nr1d2, Nr2c2, Nr3c1, Nrap, Nrp2, Nsd1, Nsd3, Nsmaf, Nt5dc2, Ntn4, Nuak1, Nudt19, Nudt21, Nudt4, Numb, Nup107, Nup153, Nup188,
Nup50, Nup54, Nus1, Oaz1, Obsl1, Ociad1, Oga, Ogdh, Ogt, Olfml2b, Opa1, Orc4, Otud4, Otud7b, P3h1, P4ha1, P4hb, Pabpc1, Pacs2, Paip2, Paip2b, Pak2, Pak3, Pam, Papola,
Pard3, Parp3, Patl1, Pbx1, Pcif1, Pcm1, Pcyox1, Pdcd4, Pde3a, Pdlim3, Pdlim5, Peak1, Peg10, Peli2, Pex2, Pfdn2, Pfkm, Pgap2, Phc3, Phf12, Phf20l1, Phf3, Phf6, Phf8, Phip,
Picalm, Pigm, Pigq, Pik3ca, Pik3r2, Pip5k1c, Pitrm1, Pkd1, Pkd2, Pkp1, Pla2g15, Plec, Plekhh1, Plk2, Plxna1, Pmpca, Pmpcb, Pnisr, Pnn, Pnpla8, Pold4, Polr2a, Polr2b, Polr2c, Polr2j,
Pot1a, Ppard, Ppfibp1, Pphln1, Ppil4, Ppp1cb, Ppp1r10, Ppp1r12a, Ppp1r14b, Ppp1r15b, Ppp1r9b, Ppp2r1a, Ppp3ca, Ppp3cb, Ppp3r1, Ppp4r2, Ppp4r3b, Ppp6c, Ppp6r3, Ppt1, Prdm2, Prdx2, Prkab2, Prkcd, Prkce,
Prkd3, Prkx, Prpf38b, Prpf40a, Prpf40b, Prpf4b, Prr12, Prrc2a, Prrc2b, Psmb1, Psmc2, Psmc5, Psmc6, Psmd2, Ptbp2, Ptger4, Ptgfrn, Ptp4a2, Ptpn1, Ptpn11, Ptpn12, Ptpn14, Ptpn2, Ptpn3, Ptpn9,
Ptprk, Ptprs, Pttg1ip, Pum1, Pum2, Pxdn, Pxn, Qrich1, Qser1, R3hdm1, Rab10, Rab1a, Rab22a, Rab2a, Rab33b, Rab3gap2, Rab40c, Rab8b, Rabgap1, Rad23b, Rad54l2, Ralgapa1, Ranbp2, Ranbp9, Rap1b,
Rap1gds1, Rap2c, Rapgef2, Rara, Rasa1, Rb1cc1, Rbm20, Rbm25, Rbm28, Rbms2, Rbms3, Rc3h2, Rcor1, Retreg1, Rfx7, Rhobtb1, Rhoq, Rictor, Rint1, Ripor1, Rmnd5a, Rnase4, Rnd3, Rnf103, Rnf111,
Rnf139, Rnf169, Rnf19b, Rnf20, Rnf216, Rnf24, Rnf44, Rock2, Rpl32, Rps4x, Rps9, Rraga, Rrbp1, Rreb1, Rsl1d1, Rsrc2, Rtn3, Rtn4, Runx2, Ryr1, S100a16, S2bpcox16, Sacm1l, Sacs, Sap130,
Sbf1, Sbf2, Sbno2, Scaf4, Scamp3, Scarb2, Scn5a, Scyl1, Sdc2, Sdha, Sec22a, Sec23b, Sec24a, Sec24c, Sec24d, Sec61b, Sema3a, Sema4c, Senp2, Senp5, Septin7, Serinc5, Serp1, Sertad2, Sertad4,
Setd2, Sf1, Sfxn3, Sgcb, Sgk1, Sgms1, Sgpl1, Sgtb, Sh2b1, Sh2b3, Sh3d19, Sh3kbp1, Sh3rf1, Sidt2, Sik1, Sik3, Sin3a, Six1, Six4, Ski, Skil, Skp2, Slc10a7, Slc11a2, Slc12a2,
Slc12a6, Slc16a2, Slc20a1, Slc25a16, Slc25a37, Slc26a2, Slc2a1, Slc35d1, Slc35f5, Slc38a1, Slc39a1, Slc4a7, Slc6a6, Slc9a9, Slco5a1, Slf2, Slk, Sltm, Smad4, Smad5, Smap1, Smarca2, Smarca4, Smarca5, Smarcad1,
Smarcc1, Smc1a, Smc2, Smc3, Smc4, Smim10l1, Smim30, Smurf2, Snap29, Snapc5, Snapin, Snd1, Snn, Snrpb, Snx13, Snx30, Snx4, Soat1, Socs3, Socs5, Son, Sox4, Sp1, Sp3, Spag9,
Spata13, Spata2, Specc1, Specc1l, Spen, Spop, Spred1, Spred2, Spsb1, Sptan1, Sptbn1, Spty2d1, Srek1ip1, Srgap3, Srp72, Srrt, Srsf1, Srsf4, Ssb, Ssbp3, Ssr3, St8sia2, Stag2, Stam, Stambp,
Stau1, Steap3, Stim2, Stk25, Stk3, Ston2, Strap, Stt3b, Sucla2, Sulf2, Sun1, Supt20, Supt6, Svil, Synj1, Synj2, Synpo2, Tab3, Taf1, Taf8, Tanc1, Tanc2, Taok3, Tardbp, Tax1bp1,
Tbc1d1, Tbc1d12, Tbc1d20, Tbl1xr1, Tcf25, Tcf4, Tead1, Tef, Tet2, Tfrc, Tgfb3, Tgs1, Thsd7a, Tjp1, Tk1, Tln2, Tm4sf1, Tm9sf3, Tmbim1, Tmem106b, Tmem119, Tmem129, Tmem131l, Tmem165, Tmem170,
Tmem260, Tmem33, Tmem59, Tmem63a, Tmem65, Tmem68, Tmod1, Tmpo, Tnfrsf1b, Tnks, Tnks2, Tnni1, Tnni2, Tnnt1, Tnpo1, Tnpo3, Tnrc18, Tnrc6a, Tnrc6b, Togaram1, Tomm20, Top1, Top2b, Tor3a, Tpm2,
Tpm3, Tpm4, Tpp1, Trabd2b, Trak2, Trerf1, Trim23, Trim32, Trim33, Trio, Trip12, Trir, Trp53inp1, Trp53inp2, Tspan9, Ttc17, Ttc3, Ttll7, Ttn, Ttpal, Tulp4, Tut7, Uba1, Uba2, Uba3,
Uba6, Ube2q1, Ube3a, Ubn2, Ubp1, Ubqln2, Ubr3, Ubr5, Ubtd1, Ubtd2, Ubtf, Ubxn7, Uchl5, Ufl1, Ugp2, Upf3a, Usf2, Usf3, Uso1, Usp15, Usp22, Usp24, Usp31, Usp33, Usp34,
Usp38, Usp4, Usp9x, Utrn, Vamp2, Vangl1, Vash2, Vasp, Vav3, Vdac1, Vezf1, Vldlr, Vmp1, Vopp1, Vps13b, Vps36, Vps4b, Vps54, Vps72, Wac, Wapl, Wasf1, Wasf2, Washc4, Wbp1l,
Wdr26, Wdr43, Wdr44, Wdr47, Whrn, Wipf1, Wipf2, Wwc2, Xiap, Xpnpep3, Xpo1, Xpot, Xrn1, Yeats4, Yipf6, Yme1l1, Ypel3, Ythdf3, Ywhab, Ywhag, Ywhah, Zbtb1, Zbtb10, Zbtb11, Zbtb18,
Zbtb20, Zbtb26, Zbtb34, Zbtb41, Zbtb47, Zbtb6, Zbtb7a, Zcchc2, Zdhhc8, Zeb1, Zfand3, Zfand5, Zfc3h1, Zfhx3, Zfhx4, Zfp106, Zfp120, Zfp217, Zfp236, Zfp260, Zfp277, Zfp280b, Zfp280c, Zfp280d, Zfp292,
Zfp334, Zfp362, Zfp407, Zfp41, Zfp462, Zfp507, Zfp512b, Zfp516, Zfp532, Zfp597, Zfp609, Zfp638, Zfp652, Zfp740, Zfyve16, Zfyve27, Zhx1, Zim1, Zmiz1, Zmiz2, Znrf3, Zzz3

Targets supported by HITS-CLIP, Luciferase Reporter Assay, qPCR (2):
Sfrp2 Tob1

Targets supported by HITS-CLIP, qCLASH (1):
Col1a1

Targets supported by Luciferase Reporter Assay, qPCR (2):
- Dkk2 (dickkopf WNT signaling pathway inhibitor 2)
- Sost (sclerostin)

Targets supported by qCLASH (8):
mt-Nd2, Gm8229, Sez6l, Aoc2, Tmem38b, mt-Co2, Eif4g2, Hmgb2

microRNA: mmu-miR-218-5p
